negative regulation of oocyte maturation
Gallus gallus, Gene Ontology annotations

Any process that stops, prevents or reduces the frequency, rate or extent of oocyte maturation.

Identifier: GO:1900194
Synonyms: down regulation of oocyte maturation; down-regulation of oocyte maturation; downregulation of oocyte maturation
Parent terms: is a regulation of oocyte maturation; is a negative regulation of cell maturation; is a negative regulation of reproductive process
Regulates: negatively regulates oocyte maturation
Aspect: biological process
Evidence codes: IEA electronic annotation

Genes annotated directly (1):
- WEE2 (WEE2 oocyte meiosis inhibiting kinase): involved in, IEA
